# indole

Organism: Homo sapiens
Source: Harmonizome dataset GeneRIF Biological Term Annotations
Set type: biological term
Association: gene-biological term associations from literature-supported statements describing functions of genes
Measurement: association by literature curation

Either of two isomeric forms comprising a benzene ring fused to a pyrrole ring. (Chemical Entities of Biological Interest Ontology, CHEBI_35581)

Genes (12):
- BACE1 (beta-secretase 1)
- EIF4E (eukaryotic translation initiation factor 4E)
- EIF4EBP1 (eukaryotic translation initiation factor 4E binding protein 1)
- EIF4EBP2 (eukaryotic translation initiation factor 4E binding protein 2)
- IDO1 (indoleamine 2,3-dioxygenase 1)
- IFNG (interferon gamma)
- ISG15 (ISG15 ubiquitin like modifier)
- MYC (MYC proto-oncogene, bHLH transcription factor)
- PAK4 (p21 (RAC1) activated kinase 4)
- UGT1A10 (UDP glucuronosyltransferase family 1 member A10)
- UGT1A6 (UDP glucuronosyltransferase family 1 member A6)
- UGT1A9 (UDP glucuronosyltransferase family 1 member A9)
